Organism: Rattus norvegicus
Source: miEAA, GO Annotations indirect mature

microRNAs (1):
- rno-miR-107-3p

microRNA set: carnitine metabolic process (GO:0009437)
